regulation of platelet activation
Homo sapiens, Gene Ontology annotations

Any process that modulates the rate or frequency of platelet activation. Platelet activation is a series of progressive, overlapping events triggered by exposure of the platelets to subendothelial tissue.

Identifier: GO:0010543
Parent terms: is a regulation of cell activation
Regulates: regulates platelet activation
Child terms with annotated genes: negative regulation of platelet activation (17); positive regulation of platelet activation (12); regulation of platelet aggregation (30)
Aspect: biological process
Evidence codes: IBA biological aspect of ancestor; IDA direct assay; IEA electronic annotation; ISS sequence or structural similarity

Genes annotated directly (6):
- FUNDC2 (FUN14 domain containing 2): involved in, ISS
- HRG (histidine rich glycoprotein): involved in, ISS; IBA
- SYK (spleen associated tyrosine kinase): involved in, ISS; IEA
- TEC (tec protein tyrosine kinase): involved in, IDA PMID:9299487; IDA PMID:9652744
- GNAQ (G protein subunit alpha q): involved in, ISS
- FCER1G (Fc epsilon receptor Ig): involved in, IEA

Further genes annotated to more specific terms (47):
PLA2G4A, THBD, JAK2, CELA2B, EMILIN2, PEAR1, SELP, LYN, PDGFB, PRKCD, PDGFRA, PLEK, GP9, MFSD2B, F11R, IL6, C1QTNF1, PRKG1, GP5, APOE, SH2B3, F2, SVEP1, GP1BB, ALOX12,
SERPINE2, PDGFA, VPS33B, CELA2A, CTSG, PRKCA, CEACAM1, NOS3, PRKCQ, IL6R, HTR2A, CD9, MMRN1, ADGRG1, PDPN, IL6ST, FLNA, GP6, ADAMTS18, GP1BA, TMX1, TLR4
